Ataxias, Hereditary
Homo sapiens, Enrichr library DisGeNET

Set type: genes associated with a disease
Resource: https://www.disgenet.org

Genes (166):
AAAS, AARS1, ABCB7, ABHD12, AFG3L2, ALAS2, AMPD2, ANO10, AP1S2, APTX, AR, ARSA, ATCAY, ATN1, ATP1A3, ATP2B3, ATP8A2, ATXN1, ATXN10, ATXN2, ATXN3, ATXN7, ATXN8, BEAN1, CA8,
CACNA1A, CACNA1G, CACNB4, CAMTA1, CASK, CCDC88C, CHMP1A, CLN6, CLP1, COG5, COQ8A, COX20, CSTB, CWF19L1, CYP27A1, CYP2U1, DAB1, DARS2, DDHD2, DMXL2, DNAJC19, DNAJC5, DNMT1, DYNC1H1, EIF2B1,
EIF2B2, EIF2B3, EIF2B4, EIF2B5, ELOVL4, ELOVL5, EPM2A, EXOSC3, FBN1, FGF14, FGF21, FLVCR1, FMR1, FOLR1, FXN, GAA, GBA2, GFAP, GJC2, GLO1, GOSR2, GPAA1, GRID2, GRM1, HEXA,
HEXB, ITPR1, KCNA1, KCNC3, KCND3, KCNJ10, KIF1C, LY6E, MARS2, MMACHC, MRE11, MT-TK, MTPAP, MTTP, MVK, NAGLU, NHLRC1, NKX6-2, NOP56, NPC1, NPC2, OPA3, OPHN1, PAX2, PAX6,
PCLO, PDYN, PEX16, PIK3R5, PLA2G6, PMPCA, PNKP, PNPLA6, POLG, POLR3A, PPP2R2B, PRICKLE1, PRKCG, PRNP, PRRT2, RAB24, RARS2, RELN, RNF170, RNF216, RUBCN, SACS, SAR1B, SCN8A, SCYL1,
SEPSECS, SETX, SIL1, SLC1A3, SLC2A1, SLC9A6, SNAP25, SNX14, SPG7, SPTBN2, SRD5A3, STUB1, SYNE1, SYT14, TBP, TDP1, TGM6, TMEM240, TPP1, TSEN2, TSEN34, TSEN54, TTBK2, TTC19, TTPA,
TUBB4A, TWNK, UBR4, UCHL1, VAMP1, VLDLR, VPS13D, VPS53, VRK1, WDR73, WDR81, WFS1, WWOX, XRCC1, ZFYVE26, ZNF592
